Disease: hereditary angioedema 3
Species: Xenopus tropicalis
Database: Alliance of Genome Resources disease annotations
Description: A hereditary angioedema that is characterized clinically by recurrent skin swelling, abdominal pain attacks, and potentially life-threatening upper airway obstruction and that has material basis in heterozygous mutation in the gene encoding coagulation factor XII (F12) on chromosome 5q35.3.
Identifier: DOID:0080940
Synonyms: estrogen related HAE; estrogen sensitive HAE; Estrogen Sensitive Hereditary Angioedema; HAE3; HAE III; HAE with normal C1 inhibitor concentration and function
Parent terms: is a hereditary angioedema
Evidence codes: IEA electronic annotation

Associated genes (1):
- f12 (coagulation factor 12 (Hageman factor)): implicated via orthology, IEA based on F12 (Hsa)
